risedronic acid
Homo sapiens, Harmonizome dataset CTD Gene-Chemical Interactions

A pyridine that has formula C7H11NO7P2. (Chemical Entities of Biological Interest Ontology, CHEBI_8869)

Link: http://ctdbase.org/detail.go?type=chem&acc=C073008
Set type: chemical
Association: gene-chemical associations by manual literature curation
Measurement: association by literature curation

Genes (13):
- CASP3 (caspase 3)
- CASP8 (caspase 8)
- CASP9 (caspase 9)
- CDC42 (cell division cycle 42)
- CSF1 (colony stimulating factor 1)
- FDPS (farnesyl diphosphate synthase)
- HRAS (HRas proto-oncogene, GTPase)
- MAPK1 (mitogen-activated protein kinase 1)
- MAPK3 (mitogen-activated protein kinase 3)
- RAB6A (RAB6A, member RAS oncogene family)
- RAC1 (Rac family small GTPase 1)
- RAP1A (RAP1A, member of RAS oncogene family)
- RHOA (ras homolog family member A)
